# Usher syndrome type 1

Organism: Mus musculus
Source: Rat Genome Database disease ontology annotations
Evidence codes: IAGP association of genotype and phenotype; ISO sequence orthology

An Usher syndrome characterized by profound congenital deafness, vestibular dysfunction and early development of retinitis pigmentosa.

Genes annotated directly (7):
- Ush1g (USH1 protein network component sans): ISO from ClinVar PMID:11941484
- Espn (espin): ISO from ClinVar PMID:29572253
- Adgrv1 (adhesion G protein-coupled receptor V1): ISO from ClinVar PMID:21569298
- Ush1c (USH1 protein network component harmonin): ISO from ClinVar PMID:10973247; ISO PMID:17407589; ISO PMID:21487335 | onset, ISO PMID:23251578
- Myo7a (myosin VIIA): IAGP from MouseDO; ISO from ClinVar PMID:10094549; ISO PMID:15592175
- Cdh23 (cadherin related 23 (otocadherin)): ISO from ClinVar PMID:11090341
- Pcdh15 (protocadherin 15): ISO from ClinVar PMID:15660226

Further genes annotated to more specific terms (2):
Psap Zfhx4

Identifier: DOID:0110826
Synonyms: US1; USH1; Usher Syndrome, Type I
Parent terms: is a Usher syndrome
Child terms with annotated genes: Usher syndrome type 1B (2); Usher syndrome type 1C (1); Usher syndrome type 1D (3); Usher syndrome type 1F (2); Usher syndrome type 1G (2); Usher Syndrome Type 1M (1)
